FMN reductase (NADPH) activity
Mus musculus, Gene Ontology annotations

Catalysis of the reaction: FMNH2 + NADP+ = FMN + NADPH + 2 H+.

Identifier: GO:0052873
Synonyms: NADPH dehydrogenase (FMN) activity
Parent terms: is a FMN reductase [NAD(P)H] activity
Aspect: molecular function
Evidence codes: IEA electronic annotation; ISO sequence orthology; ISS sequence or structural similarity

Genes annotated directly (1):
- Blvrb (biliverdin reductase B): enables, ISS; IEA; ISO
